PMC3470785-NIHMS377161-supplement-12.pdf-481-ZNF395 ZNF395
Homo sapiens, Enrichr library Rummagene transcription factors

Study: PMC3470785
Set type: gene sets mined from supplementary tables of open-access papers
Resource: https://rummagene.com/

Genes (27):
- AP2A1 (adaptor related protein complex 2 subunit alpha 1)
- KLHL7 (kelch like family member 7)
- PRPF38A (pre-mRNA processing factor 38A)
- ARV1 (ARV1 fatty acid homeostasis modulator)
- EDEM3 (ER degradation enhancing alpha-mannosidase like protein 3)
- MAD2L2 (mitotic arrest deficient 2 like 2)
- MED10 (mediator complex subunit 10)
- ANKRD10 (ankyrin repeat domain 10)
- UBE2T (ubiquitin conjugating enzyme E2 T)
- RTL6 (retrotransposon Gag like 6)
- PARP9 (poly(ADP-ribose) polymerase family member 9)
- SCO1 (synthesis of cytochrome C oxidase 1)
- CGN (cingulin)
- G2E3 (G2/M-phase specific E3 ubiquitin protein ligase)
- SLC25A19 (solute carrier family 25 member 19)
- SSBP4 (single stranded DNA binding protein 4)
- CNOT10 (CCR4-NOT transcription complex subunit 10)
- EPDR1 (ependymin related 1)
- SNX8 (sorting nexin 8)
- NFKBIZ (NFKB inhibitor zeta)
- HSDL1 (hydroxysteroid dehydrogenase like 1)
- FBXO8 (F-box protein 8)
- CLDN12 (claudin 12)
- NDUFA12 (NADH:ubiquinone oxidoreductase subunit A12)
- GSKIP (GSK3B interacting protein)
- STRBP (spermatid perinuclear RNA binding protein)
- TATDN1 (TatD DNase domain containing 1)
